Generalized Thyroid Hormone Resistance
Homo sapiens, Harmonizome dataset DisGeNET Gene-Disease Associations

Link: https://www.disgenet.org/browser/0/1/0/C4722330
Set type: disease
Association: gene-disease associations curated from genetic association studies
Measurement: genetic association by data aggregation from genome-wide association and other genetic association studies

Genes (42):
- ALB (albumin)
- BEST1 (bestrophin 1)
- DDX25 (DEAD-box helicase 25)
- DMD (dystrophin)
- DUOX2 (dual oxidase 2)
- FGF23 (fibroblast growth factor 23)
- FGR (FGR proto-oncogene, Src family tyrosine kinase)
- GH1 (growth hormone 1)
- GHRH (growth hormone releasing hormone)
- GNAS (GNAS complex locus)
- LCOR (ligand dependent nuclear receptor corepressor)
- NCOA1 (nuclear receptor coactivator 1)
- NCOA2 (nuclear receptor coactivator 2)
- NCOA3 (nuclear receptor coactivator 3)
- NCOR1 (nuclear receptor corepressor 1)
- NCOR2 (nuclear receptor corepressor 2)
- NKX2-1 (NK2 homeobox 1)
- NR1D1 (nuclear receptor subfamily 1 group D member 1)
- PAX8 (paired box 8)
- PRL (prolactin)
- PTH (parathyroid hormone)
- RXRG (retinoid X receptor gamma)
- SHBG (sex hormone binding globulin)
- SLC16A2 (solute carrier family 16 member 2)
- SLC26A4 (solute carrier family 26 member 4)
- SLC5A5 (solute carrier family 5 member 5)
- SRC (SRC proto-oncogene, non-receptor tyrosine kinase)
- SST (somatostatin)
- TG (thyroglobulin)
- THRA (thyroid hormone receptor alpha)
- THRB (thyroid hormone receptor beta)
- THRSP (thyroid hormone responsive)
- TPO (thyroid peroxidase)
- TRB (T cell receptor beta locus)
- TRH (thyrotropin releasing hormone)
- TRHR (thyrotropin releasing hormone receptor)
- TSHB (thyroid stimulating hormone subunit beta)
- TSHR (thyroid stimulating hormone receptor)
- TTR (transthyretin)
- TXNRD2 (thioredoxin reductase 2)
- XPR1 (xenotropic and polytropic retrovirus receptor 1)
- ZNF764 (zinc finger protein 764)
